Organism: Homo sapiens
Source: miEAA, miRPathDB GO Biological process mature

microRNAs (4):
- hsa-miR-133a-5p
- hsa-miR-199a-5p
- hsa-miR-4520-2-3p
- hsa-miR-4520-3p

microRNA set: regulation of smooth muscle contraction
